# anterior notal wing process sensillum campaniformium

Organism: Drosophila melanogaster
Source: FlyBase phenotype annotations (phenotypic class, or the anatomical structure affected)

Genes whose perturbation gives this phenotype (1):
- sc (scute): sc<10-1> PMID:7768184
